Organism: Mus musculus
Source: MSigDB 2026.2.Mm, GO biological process

Members (5):
Lnpk, Arl6ip1, Rab3gap2, Rab3gap1, Tmem33

Gene list: GOBP_REGULATION_OF_ENDOPLASMIC_RETICULUM_TUBULAR_NETWORK_ORGANIZATION
regulation of endoplasmic reticulum tubular network organization
Exact source: GO:1903371
